Organism: Homo sapiens
Source: Harmonizome dataset Pathway Commons Protein-Protein Interactions
Set type: interacting protein
Association: protein-protein associations from low-throughput or high-throughput protein-protein interaction data
Measurement: association by data aggregation

Genes (2):
- NRF1 (nuclear respiratory factor 1)
- UBC (ubiquitin C)

Gene set: PDE8A
phosphodiesterase 8A. The protein encoded by this gene belongs to the cyclic nucleotide phosphodiesterase (PDE) family, and PDE8 subfamily. This PDE hydrolyzes the second messenger, cAMP, which is a regulator and mediator of a number of cellular responses to extracellular signals. Thus, by regulating the cellular concentration of cAMP, this protein plays a key role in many important physiological processes. Alternatively spliced transcript variants encoding different isoforms have been found for this gene.[provided by RefSeq, Jul 2011] (NCBI Entrez Gene Database, 5151)
Link: http://www.ncbi.nlm.nih.gov/gene/5151
